Organism: Homo sapiens
Source: Harmonizome dataset HuGE Navigator Gene-Phenotype Associations
Set type: phenotype
Association: gene-phenotype associations by automated GWAS curation
Measurement: genetic association by text-mining

Genes (10):
- IL1B (interleukin 1 beta)
- IL6 (interleukin 6)
- FGFR1 (fibroblast growth factor receptor 1)
- PAX9 (paired box 9)
- IL10 (interleukin 10)
- IRF6 (interferon regulatory factor 6)
- MSX1 (msh homeobox 1)
- CD14 (CD14 molecule)
- AXIN2 (axin 2)
- TNF (tumor necrosis factor)

Gene set: Tooth Diseases
